Organism: Homo sapiens
Source: miEAA, NPInter mature

microRNAs (19):
hsa-miR-106b-3p, hsa-miR-1226-3p, hsa-miR-2115-3p, hsa-miR-23a-3p, hsa-miR-3155a, hsa-miR-3188, hsa-miR-34a-3p, hsa-miR-361-3p, hsa-miR-377-3p, hsa-miR-4268, hsa-miR-449b-3p, hsa-miR-484, hsa-miR-512-3p, hsa-miR-516a-3p, hsa-miR-516b-3p, hsa-miR-561-3p, hsa-miR-634, hsa-miR-744-3p, hsa-miR-93-3p

microRNA set: NUP153
